Organism: Drosophila melanogaster
Source: FlyEnrichr library GO Biological Process 2018
Set type: genes annotated to a Gene Ontology biological process

Genes (12):
- Ac78C (Adenylyl cyclase 78C)
- Cyp6a2 (Cytochrome P450 6a2)
- Cyp6a8 (Cytochrome P450 6a8)
- Gr66a (Gustatory receptor 66a)
- Gr93a (Gustatory receptor 93a)
- MAGE (MAGE)
- mei-41 (meiotic 41)
- nbs (nbs)
- SMC5 (Structural maintenance of chromosomes 5)
- SMC6 (Structural maintenance of chromosomes 6)
- spn-A (spindle A)
- tefu (telomere fusion)

Gene set: response to caffeine (GO:0031000)
